# Giant axonal neuropathy

Organism: Homo sapiens
Source: Enrichr library Rare Diseases AutoRIF ARCHS4 Predictions
Set type: genes associated with a disease
Resource: https://amp.pharm.mssm.edu/geneshot/

Genes (200):
GNAI2, ABCD1, DNAJC6, GAA, TAOK2, MYO5A, PLEKHO2, SYN1, ATP6AP1, PPP1R9B, LYNX1, MAPK8IP3, MAPRE3, YWHAG, DGKZ, USF2, CDK18, APLP1, ITPKB, TMEM127, CENPB, TOM1L2, IPO13, CTSZ, WBP2,
TOLLIP, ADD1, PLXND1, YWHAH, KIF1A, RAB5C, CERCAM, MAPK8IP1, MAP6D1, GRINA, RUSC2, ATP6V0A1, CSF1R, GAS7, PLD3, MYO9B, MOG, GPRC5B, ATP6V0C, CD81, LMTK1, RASSF4, PRR18, IQSEC1, WDR81,
MADD, RALGDS, PRNP, GNAO1, PI4K2A, PIP5K1C, HCN2, DLG4, CLPTM1, SCAF1, MGAT1, SCN1B, ATP6V1B2, MAP4, DAAM2, ZFYVE28, PDE4A, TMEM63B, LAMP1, TPCN1, ATXN7L3, TUBB4A, RPTOR, ASPNAT, CARNS1,
FGF1, CAMTA2, SEPTIN4, EPB41L3, PPP2R5B, PPP6R2, ABCA2, FAM168A, CTSB, CALM3, KCNAB2, GAK, NCS1, TTYH2, TOM1, RAB35, GDI1, PRKACA, GABARAPL1, CD14, BRSK1, ARHGAP31, BIN1, ITPK1, S100B,
NCDN, MAP7D1, KCNJ10, GNB1, NUCB1, LGI3, TMEM151A, ARHGAP21, TMBIM1, ZBTB47, ACO2, FAIM2, MBP, ACAP3, IGSF8, NAPA, SPTBN4, PPP3R1, NDRG2, EMILIN2, CST3, PTGDS, CHMP4B, PSAP, VSIG4,
TSC22D4, C1QA, KIAA0930, HAPLN2, SPTAN1, NACC2, C1QC, ARL8A, MOBP, TP53INP2, ABHD12, CNP, SORT1, SDF4, GIT1, MTURN, STAB1, AP1B1, ABR, DNM1, AGAP3, PI4KA, MINK1, CADM3, PLEKHB1,
SLC15A3, DNAJC5, SIRPA, TMEM235, ADORA1, THRA, KCNJ9, ARHGEF2, SNPH, PAQR6, OPALIN, MYO18A, DOCK4, ZER1, DYNC1H1, PLP1, ERMN, KLC2, PACS2, ZCCHC24, RNH1, FA2H, OGFR, ATP1A3, RNASE1,
CAMKK2, RAPGEF1, SLC1A2, FAM20C, AK5, CLCN7, TPPP, DBNDD2, SBF1, GPR37, MAN2B1, CTSD, CEND1, KIF5A, DNAJB2, RAPGEF5, DAGLA, FMNL2, ARHGEF11, DCTN1, CLIP2, GRN, CDC42BPB, PLEKHM2, PPP1R12C
